Compounds and their targets, DrugCentral
Organism: Mus musculus
Each line gives the genes, then the name.

Tyms (pIC50 9.4; enzyme) -> floxuridine
Tyms (pKi 6.38; enzyme) -> raltitrexed
Tyr (pIC50 4.21; enzyme) -> kojic acid
Tyr (pIC50 4.52; enzyme) -> arbutin
Ulk3 (pKd 5.85; kinase) -> gefitinib
Ulk3 (pKd 6.2; kinase); Braf (pIC50 7.4; kinase) -> erlotinib
Zmpste24 (pIC50 4.74; enzyme) -> lopinavir
Zmpste24 (pIC50 5.92; enzyme) -> tipranavir
